Organism: Schizosaccharomyces pombe
Source: Gene Ontology annotations
Aspect: biological process
Evidence codes: IBA biological aspect of ancestor; IEA electronic annotation

Genes annotated directly (2):
- eca39 (branched chain amino acid aminotransferase Eca39): involved in, IBA
- snr1 (mitochondrial 37S ribosomal protein mS47): involved in, IBA; IEA

GO term: L-valine catabolic process
The chemical reactions and pathways resulting in the breakdown of L-valine.
Identifier: GO:0006574
Synonyms: valine breakdown; valine catabolism; valine degradation
Parent terms: is a branched-chain amino acid catabolic process; is a proteinogenic amino acid catabolic process
